GO term: positive regulation of unsaturated fatty acid biosynthetic process
Species: Saccharomyces cerevisiae S288C
Database: Gene Ontology annotations
Description: Any process that activates or increases the frequency, rate or extent of unsaturated fatty acid biosynthetic process.
Identifier: GO:2001280
Synonyms: positive regulation of unsaturated fatty acid anabolism; positive regulation of unsaturated fatty acid biosynthesis; positive regulation of unsaturated fatty acid formation; positive regulation of unsaturated fatty acid synthesis
Parent terms: is a positive regulation of fatty acid biosynthetic process; is a regulation of unsaturated fatty acid biosynthetic process
Regulates: positively regulates unsaturated fatty acid biosynthetic process
Aspect: biological process
Evidence codes: IDA direct assay; IEA electronic annotation; IGI genetic interaction; IMP mutant phenotype

Genes annotated directly (2):
- MGA2 (Mga2p): involved in, IMP (part of fatty acid homeostasis) PMID:34407429; IGI with SPT23 PMID:9927444; IEA
- SPT23 (Spt23p): involved in, IDA (part of fatty acid homeostasis) PMID:34407429; IGI with MGA2 PMID:9927444; IEA
